# RNA polymerase II core promoter sequence-specific DNA binding

Organism: Gallus gallus
Source: Gene Ontology annotations
Aspect: molecular function
Evidence codes: IBA biological aspect of ancestor; IEA electronic annotation

Binding to a DNA sequence that is part of the core promoter of a RNA polymerase II-transcribed gene.

Genes annotated directly (1):
- GTF2A1L (general transcription factor IIA, 1-like): enables, IBA

Genes annotated directly: enables, IEA (12):
CEBPB, A0A1D5P264, TBPL1, GBX2, FOS, HDAC1, STAT1, REST, TBP, AR, POU2F1, PAX6

Identifier: GO:0000979
Parent terms: is a RNA polymerase II transcription regulatory region sequence-specific DNA binding; is a core promoter sequence-specific DNA binding
